Organism: Mus musculus
Source: Mouse Genome Informatics, Mammalian Phenotype annotations of single-gene genotypes

Genes whose perturbation gives this phenotype (29):
- Fras1 (Fraser extracellular matrix complex subunit 1): Fras1<em1(IMPC)Ccpcz>/Fras1<+>
- Ces1c (carboxylesterase 1C): Ces1c<em1(IMPC)Ccpcz>/Ces1c<em1(IMPC)Ccpcz>
- Sox14 (SRY (sex determining region Y)-box 14): Sox14<em1(IMPC)Ccpcz>/Sox14<em1(IMPC)Ccpcz>
- Prdm8 (PR domain containing 8): Prdm8<em1(IMPC)Wtsi>/Prdm8<+>
- Cav1 (caveolin 1, caveolae protein): Cav1<tm1Mls>/Cav1<tm1Mls> PMID:18849439
- Dtx4 (deltex 4, E3 ubiquitin ligase): Dtx4<em1(IMPC)Ccpcz>/Dtx4<+>
- Lamp3 (lysosomal-associated membrane protein 3): Lamp3<em1Damme>/Lamp3<em1Damme> PMID:34161347
- Sftpc (surfactant associated protein C): Sftpc<tm1Swg>/Sftpc<tm1Swg> PMID:12519727
- Ccr4 (C-C motif chemokine receptor 4): Ccr4<tm1Pwr>/Ccr4<tm1Pwr> PMID:12154006
- Anxa1 (annexin A1): Anxa1<em1(IMPC)Ccpcz>/Anxa1<em1(IMPC)Ccpcz>
- Apoe (apolipoprotein E): Apoe<tm1Unc>/Apoe<tm1Unc> PMID:18344414
- Tpsg1 (tryptase gamma 1): Tpsg1<tm1.2Rls>/Tpsg1<tm1.2Rls> PMID:24821729
- Lpar2 (lysophosphatidic acid receptor 2): Lpar2<tm1Dgen>/Lpar2<tm1Dgen> PMID:22427635
- Ltn1 (listerin E3 ubiquitin protein ligase 1): Ltn1<tm1b(EUCOMM)Hmgu>/Ltn1<tm1b(EUCOMM)Hmgu>
- Serpinb9 (serine (or cysteine) peptidase inhibitor, clade B, member 9): Serpinb9<em1(IMPC)Ccpcz>/Serpinb9<em1(IMPC)Ccpcz>
- Fam221a (family with sequence similarity 221, member A): Fam221a<em1(IMPC)Ccpcz>/Fam221a<em1(IMPC)Ccpcz>
- Fam219a (family with sequence similarity 219, member A): Fam219a<em1(IMPC)Ccpcz>/Fam219a<em1(IMPC)Ccpcz>
- Dcaf15 (DDB1 and CUL4 associated factor 15): Dcaf15<tm1a(EUCOMM)Hmgu>/Dcaf15<tm1a(EUCOMM)Hmgu>
- Marchf8 (membrane associated ring-CH-type finger 8): Marchf8<em2(IMPC)Ccpcz>/Marchf8<em2(IMPC)Ccpcz>
- Apbb1ip (amyloid beta precursor protein binding family B member 1 interacting protein): Apbb1ip<em1(IMPC)Ccpcz>/Apbb1ip<em1(IMPC)Ccpcz>
- Aqp5 (aquaporin 5): Aqp5<tm1Amn>/Aqp5<tm1Amn> PMID:11707570
- Ism1 (isthmin 1, angiogenesis inhibitor): Ism1<em1(IMPC)Ccpcz>/Ism1<em1(IMPC)Ccpcz>
- Fam167a (family with sequence similarity 167, member A): Fam167a<em1(IMPC)Ccpcz>/Fam167a<em1(IMPC)Ccpcz>
- Enpp1 (ectonucleotide pyrophosphatase/phosphodiesterase 1): Enpp1<em1(IMPC)Ccpcz>/Enpp1<em1(IMPC)Ccpcz>
- Mpl (Mpl proto-oncogene, thrombopoietin receptor): Mpl<em1(IMPC)Ccpcz>/Mpl<+>
- Ada (adenosine deaminase): Ada<tm1Mw>/Ada<tm1Mw> PMID:23855769
- Zim1 (zinc finger, imprinted 1): Zim1<em1(IMPC)Ccpcz>/Zim1<em1(IMPC)Ccpcz>
- Ddi2 (DNA-damage inducible protein 2): Ddi2<tm1b(EUCOMM)Hmgu>/Ddi2<+>
- Npas3 (neuronal PAS domain protein 3): Npas3<tm1Mesu>/Npas3<+> PMID:19581591

Phenotype: increased airway resistance
greater opposition to flow of air caused by the forces of friction, measured as the ratio of driving pressure to the rate of air flow
Identifier: MP:0010935
Parent terms: is a abnormal airway resistance
